Disease: macrocephaly-autism syndrome
Species: Drosophila melanogaster
Database: Alliance of Genome Resources disease annotations
Description: A syndrome characterized by macrocephaly, facial phenotypes including square outline with frontal bossing, 'dished-out' midface, biparietal narrowing, and long philtrum, developmental delay and autism that has material basis in heterozygous mutation in the PTEN gene on chromosome 10q23.
Identifier: DOID:0060867
Synonyms: autism spectrum disorder (ASD) with macrocephaly; autism spectrum disorder and macrocephaly; macrocephaly-intellectual disability-autism syndrome
Parent terms: is a autosomal dominant disease; is a autistic disorder; is a syndrome; is a Facies; is a Macrocephaly
Evidence codes: IEA electronic annotation

Associated genes (1):
- Pten (Phosphatase and tensin homolog): implicated via orthology, IEA based on PTEN (Hsa); IEA based on PTEN (Hsa), Pten (Mmu)
